Organism: Homo sapiens
Source: SynGO

Annotated genes (34):
- AGAP3 (ArfGAP with GTPase domain, ankyrin repeat and PH domain 3): PMID 23904596 (intacttissue, cultneuron, confocal, ip, rnai, overexpression, antibody)
- CACNG2 (calcium voltage-gated channel auxiliary subunit gamma 2): PMID 11140673 (intacttissue, cultneuron, em, confocal, patchclamp, generic, wb, generic, knockout, overexpression)
- CACNG8 (calcium voltage-gated channel auxiliary subunit gamma 8): PMID 17074043 (intacttissue, em, knockout)
- CLPTM1 (CLPTM1 regulator of GABA type A receptor forward trafficking): PMID 29395912 (cultneuron, confocal, patchclamp, rnai, overexpression)
- CNTNAP2 (contactin associated protein 2): PMID 25918374 (cultneuron, confocal, generic, knockout)
- CPT1C (carnitine palmitoyltransferase 1C): PMID 26338711 (intacttissue, cultneuron, confocal, patchclamp, wb, knockout, overexpression, antibody)
- CTNND1 (catenin delta 1): PMID 18602475 (intacttissue, cultneuron, confocal, generic, wb, overexpression, antibody)
- CTNND2 (catenin delta 2): PMID 17687028 (intacttissue, cultneuron, confocal, wb, generic, ip, overexpression, antibody)
- DLG3 (discs large MAGUK scaffold protein 3): PMID 17046693 (intacttissue, cultneuron, confocal, patchclamp, generic, knockout, rnai)
- DRD4 (dopamine receptor D4): PMID 14586014 (intacttissue, cultneuron, wffluo, patchclamp, wb, antagonist)
- DRD5 (dopamine receptor D5): PMID 16914681 (intacttissue, patchclamp, wb, generic, antagonist)
- EFNB2 (ephrin B2): PMID 11754836 (intacttissue, cultneuron, em, confocal, generic, field, generic, knockout, antibody)
- EPS8 (EGFR pathway substrate 8, signaling adaptor): PMID 27450093 (intacttissue, patchclamp, wb, generic, antagonist, antibody)
- ERBIN (erbb2 interacting protein): PMID 23354328 (cultneuron, confocal, generic, generic, knockout)
- FLOT2 (flotillin 2): PMID 27993509 (cultneuron, confocal, knockout, rnai, overexpression)
- FRRS1L (ferric chelate reductase 1 like): PMID 28675162 (intacttissue, patchclamp, rnai, overexpression)
- GRID2IP (Grid2 interacting protein): PMID 18509461 (intacttissue, patchclamp, knockout)
- HSP90AA1 (heat shock protein 90 alpha family class A member 1): PMID 15152036 (intacttissue, patchclamp, antagonist)
- NRXN3 (neurexin 3): PMID 26030848 (intacttissue, cultneuron, confocal, generic, knockout); PMID 26030848 (intacttissue, cultneuron, confocal, generic, knockout)
- PORCN (porcupine O-acyltransferase): PMID 26776514 (intacttissue, cultneuron, patchclamp, field, wb, generic, knockout, rnai, antibody)
- PPFIA1 (PPFI scaffold protein A1): PMID 11931740 (cultneuron, wffluo, overexpression, antibody)
- PRKCI (protein kinase C iota): PMID 23511975 (intacttissue, cultneuron, confocal, patchclamp, wb, rnai, antagonist)
- PRKN (parkin RBR E3 ubiquitin protein ligase): PMID 25316086 (cultneuron, nonneuron, patchclamp, wb, ip, rnai, overexpression)
- RALBP1 (ralA binding protein 1): PMID 19823667 (cultneuron, confocal, patchclamp, ip, knockout, rnai, overexpression, antagonist, antibody)
- RAP2A (RAP2A, member of RAS oncogene family): PMID 15953419 (intacttissue, 2photon, patchclamp, overexpression)
- SLC9A6 (solute carrier family 9 member A6): PMID 31175985 (cultneuron, confocal, patchclamp, knockout, antagonist, antibody)
- SNX27 (sorting nexin 27): PMID 23524343 (intacttissue, cultneuron, field, wb, knockout, rnai, overexpression); PMID 21300787 (cultneuron, confocal, knockout, antibody)
- SNX6 (sorting nexin 6): PMID 28134614 (intacttissue, cultneuron, confocal, generic, knockout, overexpression, antibody)
- SST (somatostatin): PMID 32049026 (intacttissue, cultneuron, wffluo, patchclamp, knockout, overexpression, antagonist, antibody)
- STX12 (syntaxin 12): PMID 15448273 (intacttissue, cultneuron, confocal, patchclamp, overexpression)
- STXBP4 (syntaxin binding protein 4): PMID 29874582 (intacttissue, cultneuron, confocal, patchclamp, field, knockout)
- TFR2 (transferrin receptor 2): PMID 26880306 (cultneuron, confocal, wb, knockout, antibody)
- YWHAE (tyrosine 3-monooxygenase/tryptophan 5-monooxygenase activation protein epsilon): PMID 19477150 (cultneuron, confocal, ip, antagonist, antibody)
- ZDHHC5 (zDHHC palmitoyltransferase 5): PMID 26334723 (cultneuron, confocal, rnai)

Synaptic term: regulation of postsynaptic membrane neurotransmitter receptor levels
GO term: GO:0099072
